Laterality Defects, Autosomal Dominant
Rattus norvegicus, Rat Genome Database disease ontology annotations

Identifier: DOID:9005315
Parent terms: is a visceral heterotaxy
Evidence codes: ISO sequence orthology

Genes annotated directly: ISO from ClinVar (5):
- Dnah11 (dynein, axonemal, heavy chain 11)
- Dnah2 (dynein, axonemal, heavy chain 2)
- Flna (filamin A)
- Rnf128 (ring finger protein 128)
- Smc6 (structural maintenance of chromosomes 6)
